microRNA set: GO0035198 mirna binding
Species: Mus musculus
Database: miEAA, miRWalk GO mature

microRNAs (12):
- mmu-let-7a-5p
- mmu-let-7c-5p
- mmu-miR-125b-5p
- mmu-miR-134-5p
- mmu-miR-136-5p
- mmu-miR-181a-5p
- mmu-miR-223-3p
- mmu-miR-24-3p
- mmu-miR-26a-5p
- mmu-miR-27b-3p
- mmu-miR-470-5p
- mmu-miR-541-5p
